Organism: Homo sapiens
Source: Enrichr library Jensen COMPARTMENTS
Set type: proteins located in a subcellular compartment
Resource: http://compartments.jensenlab.org/

Genes (279):
ABCA2, ABCA5, ABCB9, ABCC10, ABCD4, ACP2, ACP3, AHNAK, ANKFY1, ANPEP, ANXA2, ANXA6, AP1B1, AP1G1, AP1M1, AP1M2, AP1S1, AP1S2, AP1S3, AP2A1, AP2A2, AP2B1, AP2M1, AP2S1, AP3B1,
AP3D1, AP3M1, AP5B1, AP5M1, AP5S1, ARL8A, ARL8B, ARRB1, ATP11A, ATP11C, ATP13A2, ATP6V0A2, ATP6V0A4, ATP6V0C, ATP6V0D1, ATP6V0D2, ATP6V1A, ATP6V1B2, ATP6V1C1, ATP6V1C2, ATP6V1D, ATP6V1E1, ATP6V1G1, ATP6V1H, ATRAID,
AZU1, BLOC1S1, BLOC1S2, BORCS5, BORCS6, BORCS7, BORCS8, BORCS8-MEF2B, C3W5P5, CCZ1, CCZ1B, CD164, CD1B, CD1D, CD63, CD68, CD74, CFTR, CLCN5, CLCN6, CLCN7, CLEC16A, CLN3, CLN5, CLTA,
CLTC, COL6A1, CP, CTNS, CUBN, CYB561A3, DAB2, DAGLB, DEPDC5, DNAJC13, DNAJC5, DPP4, DRAM1, DRAM2, E9PJC4, ECE1, EEF1A1, EEF1A2, EGF, ELAPOR1, ENPEP, ENPP1, EVA1A, FLOT1, GAA,
GBA1, GDAP2, GFAP, GLMP, GNA11, GNAI1, GNAI3, GNAQ, GNB1, GNB2, GNB4, GOPC, GPLD1, GPR137B, GPR143, HGSNAT, HLA-DMA, HLA-DMB, HLA-DOA, HLA-DOB, HLA-DPA1, HLA-DPB1, HLA-DQA2, HLA-DRA, HLA-DRB1,
HLA-DRB5, HM13, HPS6, HPSE, HSP90AB1, HSPA8, IFITM3, IGF2R, ITM2C, KXD1, LAMP1, LAMP2, LAMP3, LAMTOR1, LAMTOR2, LAMTOR3, LAMTOR4, LAMTOR5, LAPTM5, LITAF, LMBRD1, LNPEP, LRP1, LRP2, M6PR,
MARCHF1, MARCHF2, MARCHF8, MARCHF9, MCOLN1, MEAK7, MFSD12, MFSD8, MIOS, MMD, MTOR, MYL11, MYO6, MYO7A, NAPG, NCSTN, NEU1, NPC1, NSF, OCA2, OSBPL1A, OSTM1, P2RX4, PGAP6, PI4K2A,
PIP4P1, PIP4P2, PLA2G4E, PLA2G4F, PLD1, PLEKHF1, PLEKHM1, PNPLA7, PSEN1, RAB12, RAB14, RAB2A, RAB5C, RAB7A, RDH14, RHEB, RILP, RMC1, RNF13, RNF152, RPTOR, RRAGA, RRAGB, SCARB1, SCARB2,
SIDT2, SLC11A2, SLC12A4, SLC15A3, SLC15A4, SLC17A5, SLC26A11, SLC29A3, SLC2A8, SLC30A2, SLC30A3, SLC30A4, SLC35F6, SLC36A1, SLC38A9, SLC44A2, SLC48A1, SLC49A4, SLC66A1, SLC66A1LP, SLC7A14, SNAPIN, SNX14, SORT1, SPG11,
SPHK2, SPNS1, SPNS2, SPNS3, SPPL2A, SPPL2C, SPPL3, STARD3, STARD3NL, STK11IP, STX7, STX8, SYT7, TCIRG1, TECPR1, TLR3, TLR7, TLR8, TLR9, TM6SF1, TM9SF1, TMBIM1, TMEM106B, TMEM150C, TMEM165,
TMEM175, TMEM192, TMEM59, TMEM63A, TMEM74, TMEM79, TMEM9, TMEM9B, TPCN1, TPCN2, TRIM23, TRPM2, TSPAN1, UBA52, VAMP7, VAMP8, VASN, VPS16, VPS18, VPS33A, VPS33B, VPS35, VPS39, VPS41, VTI1B,
WDR11, WDR41, ZFYVE26, ZNRF2

Gene set: Lysosomal membrane
